Organism: Mus musculus
Source: MSigDB 2026.2.Mm, Mammalian Phenotype Ontology

Members (64):
Zic2, Myo9a, Mesp2, Myf5, 4933434E20Rik, Rara, Lrig1, Nsun2, Pals2, Spred1, T, Prrc2b, Rarb, Crim1, Col4a2, B9d2, Trim45, Brd2, Slc20a2, Cdx1, Aff3, Kat14, Setd5, Mybphl, Tbx6,
Fgf9, Chtop, Vangl2, Wdr37, Fut8, Tcf7l2, Xndc1, Slc25a4, Arpc1b, Adamts3, Hes7, Tent5c, Ssr2, Capza2, Wac, Dnase1l2, Tshz1, Cbx5, 1700067K01Rik, Rpgrip1l, Gli3, Pdzk1, Polb, Sh3pxd2a, Cir1,
Gas2l2, Ube2g1, Gm5544, Psph, Cert1, Npat, Otud7b, Rala, Rarg, Rundc1, Dnm3os, Cog6, Rlim, Fgf20

Gene list: MP_FUSION_OF_VERTEBRAL_ARCHES
improper union of the dorsal part of adjacent vertebra
Exact source: MP:0004613
